Organism: Homo sapiens
Source: ChEA3 tissue library, fibroblast
Content: genes co-expressed with the factor in samples of this tissue

Co-expressed genes (300):
MPV17L, ZNF8, ZNF556, LRRC57, ZBTB8B, RPS6KA5, ZNF383, ZNF793, KCNB1, KIR3DX1, ZNF506, CNKSR3, IKZF3, SCAND2P, METTL2B, KLRD1, ZNF431, ZNF562, SPN, TAF8, FRRS1L, MRPS17P1, SPIB, ZNF674, DACT3,
RASGRP3, C4orf36, HINFP, CATSPERG, ZNF713, SLC35E3, ZBTB8A, LRIG2, MGAT4C, FAM221A, RP11-307A17.2, ACACB, CA5A, LRG1, SRGAP3, CACNG8, LINC02210, KIF6, PSPN, ZBTB37, C15orf40, ZNF382, FAM227A, DHODH, PEX26,
CCDC122, ZNF329, C2orf81, TSLIG3C, CDKL5, RDH13, ZNF91, SLC28A2, MAB21L3, INTU, HELB, TMEM45A, NOPCHAP1, PCDHA4, ACAP1, MIPOL1, FTO, RGPD5, SCN3B, ZNF347, CCDC30, ZNF665, HSPA4L, CHST12, ZNF766,
ZNF264, STAC2, TMEM192, ZNF891, AGO3, CCL22, TBC1D8B, SLC52A1, ZNF500, C5AR1, ACOT11, CYP1A2, SPACA6, ZNF587, ATP6V0A2, HAPSTR1, CYP4F3, CCDC125, KPNA5, DCDC1, IRGQ, ZNF850, NIBAN3, BLOC1S6, ATP9B,
FRK, HAMP, ZC3H6, ZNF445, MCF2L2, WDR17, PRRG4, SLC25A16, ZFP14, BORCS8, RP11-586D19.1, GPR157, BRI3BP, NR5A2, CIITA, LAIR1, IGSF6, DRC8, RNFT2, MYT1L, MORC4, WDPCP, TCF23, MYLK3, MTRFR,
FCAR, C5AR2, ZBTB25, PLEKHM1P1, KIAA1328, MAPT, SCAI, INPP5B, ATCAY, MGA, ZNF283, STAP2, ASTN2, L2HGDH, MTO1, PGM5P2, RNF125, ACBD7, TMEM266, MDM4, NUGGC, DNAAF1, EXOSC6, NMNAT1, SLC24A4,
ZNF785, ADGRD2, PLPP2, DNAL1, GSDMA, SLC29A4, CRX, ATP1A4, CTCFL, REXO1L1P, DMAC2L, AL354828.1, POLR2J3, RILPL2, FN3K, ADAMTSL3, GEMIN6, NWD1, CFAP92, ZNF169, HLA-DQA1, GABPB2, UGT1A1, TINCR, RPAP2,
ADGRF1, WHAMM, KCNH6, AC110926.4, AC016712.1, XKR9, ZNF273, SLC4A8, LY9, SPIRE2, POU2AF1, GALR1, ZNF675, STMND1, BCAS4, RBSN, EYS, RP11-270M14.1, TRIM73, SACK1F, HEMK1, XPNPEP3, PXYLP1, NOS1, AC156455.2,
TMEM212, TTBK2, ZNF543, ASPA, NPFFR1, RSRC2, PLEKHD1, MANSC1, ZIK1P1, RP11-58E21.1, FAM241A, NFAM1, RP11-566K19.12, FSIP2, NOL9, MBD5, METTL21A, SPATA6L, ZNF554, PTPN3, HYCC2, UNC13C, ZNF321P, TLCD3B, SPMIP8,
HERC2P9, KCNA7, ASRGL1, ATP10B, GNRHR2, GOSR1, AGBL4, SHE, ACOXL, MAPKAPK5, EPC1, ZNF154, PIGR, NKAP, TBX6, RP11-10O17.1, GYG2P1, FAM228B, PAAF1, SBF2, ASB3, NCMAP, ZNF835, HERC2P8, ZNF99,
PKD1L2, SYP, AC063976.7, ZNF843, ZNF726, TRIM52, RP5-1000K24.2, WHAMMP3, ZNF430, AC025335.1, ZNG1C, CCDC144BP, NEDD4, CATSPERB, PLA2G4D, RGS12, RIMS2, ZNF519, ZNF274, CR1, AVL9, SLC35A3, SMAD2, LONP2, ETF1P2,
ZKSCAN3, ZNF814, SH2D3A, AIRE, PDE4C, CYSLTR1, NOTO, CHD2, UNC80, CHAF1B, TERB1, SYTL1, MGC2752, VAV1, CPAMD8, DRAXIN, RPS6KL1, LRCH3, DNAH7, TCAF2, TNFRSF9, PGAM5, CMB9-22P13.1, TLCD2, CFAP69

Transcription factor: ZNF844 (zinc finger protein 844)
